spinocerebellar ataxia 1
Rattus norvegicus, Alliance of Genome Resources disease annotations

An autosomal dominant cerebellar ataxia that is characterized by ataxia, dysarthria, dysphagia, dystonia and peripheral neuropathy that begins in early adulthood, has material basis in the expanded (CAG)n trinucleotide repeat of ataxin-1 gene on chromosome 6p22.

Identifier: DOID:0050954
Synonyms: ATXN1-RELATED CONDITION; cerebelloparenchymal disorder I; CPD1; Menzel type OPCA; olivopontocerebellar atrophy I; olivopontocerebellar atrophy IV
Parent terms: is a autosomal dominant cerebellar ataxia
Evidence codes: IEA electronic annotation

Associated genes (1):
- Atxn1 (ataxin 1): implicated via orthology, IEA based on ATXN1 (Hsa), Atxn1 (Mmu)
